# Nrf1 (nuclear respiratory factor 1)

Organism: Mus musculus
Source: ChIP-Atlas target genes
Method: ChIP-seq peaks within 1 kb of the transcription start site, averaged over public experiments; at most 1,000 genes are listed

Genes ranked by mean peak score (1000):
Ubr4 Sugp2 Armc6 Dync1li1 Ehmt1 Upf1 Mtch2 Nup50 Herc4 Rab3gap2 Parp6 Tmed4 Rapgef6 Cog6 Crtc1 Psma2 Mrpl32 Mrpl45 Mlst8 Trim23 Trappc13 Shld3 Ints13 Fgfr1op2 Zfp638
Tomm7 Zbtb41 Sumf2 Opa1 Txnl4a Naa12 Smarcc1 Tubg1 Retreg3 Zfp433 Gm32687 Pop7 Hp1bp3 Cc2d1a Brme1 Sdha Ccdc127 Uqcrc1 Wipi2 Dpf2 Sppl2b Lsm7 Preb Polr2j Ranbp3
Srrm1 Ppp1cb Spg7 Tubd1 Rps6kb1 Tfg Atp6v0d1 Slc9d1 Dcun1d2 Hsf1 Bop1 Xpo5 Polh Palb2 Dctn5 Ccdc93 Gfod2 Zc3h8 Mis18a Ints2 Rad21 Pomt1 Kdm3a Zfp12 Tsga10
Mcrs1 Ints3 Rab18 Dhx37 AU041133 Gmcl1 Ndufa6 Ndel1 Hgs Arl16 Sap18b Sap18 Patl1 Zfp959 Clpx Sae1 Gcfc2 Mink1 Tmem106b Zbtb21 Cnot8 Rab1b Zfp119a Smarca5 Fnbp4
Egf Rad23a 2310033P09Rik Tia1 Ralgapb Fam227a Cby1 Disp2 Pdxdc1 Mpv17l Yeats4 Cherp Rock1 Hnrnph1 Ndrg3 Srsf1 Rps6ka5 Wbp2 Man1b1 Exosc2 Pcmtd2 Bbs2 Zfp873 Nadk Rad23b
Fam98a Tmx3 Get1 Zxdc Stx12 Ppil4 Phf12 Mcph1 Cep295 Clk4 BC049762 Focad Mri1 Chmp5 Bag1 Trappc9 Zfp119b Tmem250 Nr1d1 Ddx10 Fam222b Nf1 Rfxank Mef2bl Borcs8
Capza2 Zfp213 Zfp664 Ccdc92 Msra Safb2 Safb Cfap97 Arpc2 Smarca4 Map2k7 Ergic3 6430550D23Rik Alg8 Vapb Fam151b Sgo1 Rsrp1 Ccs Ccdc87 Pagr1a Sdccag8 Cep170 Bcas2 Zmym4
Mtrr Fastkd3 Zfp82 Iqcc Mettl22 Smyd3 Prmt2 3110040N11Rik Ccser2 Bnip2 Tmem120b Dld Kif3a Actr3 Xpa Casp2 Lsm2 Yipf2 Timm29 Ptrhd1 Cenpo Abcf3 Smg9 B230219D22Rik Cyth1
Sprtn Exoc8 Pfdn1 Mvd Hexim1 Cdc7 Ifnar1 Trappc1 Cntrob Ift172 Saysd1 Usp37 Cnot9 Arpc1a Gtf3a Sart1 Haus6 Kdm4c Prxl2a Hint3 Fam219a Dnai1 Thop1 Mycbp Cnot4
Ppp1r8 Tmx1 Hsp90aa1 Mtfmt Fbxo5 Nek4 Psma4 AY074887 Zfand3 Tmed3 Heatr5b Gpatch11 Tigd5 Eef1d Usp8 Rps12 Papss1 Otulin Cox6a1 Unc45a Ctps1 Rab35 Zbtb43 Rad54b Map4k1
Eif3k Lss Aifm1 Thap12 Brap Acad10 Pola2 Castor2 Ppfia1 Sgta Map3k14 Specc1l Gpbp1l1 Mocs2 Atg4d Acaa1a Nelfcd Paip2 Mapkap1 Mphosph6 Tax1bp1 Daglb Smc4 Ift80 Wrnip1
Eapp Oxnad1 Dph3 Asnsd1 Asdurf Rfesd Alkbh5 Dazap1 Ywhag Pou2f1 Ppp1r37 Ptgr2 Srsf9 Polr2b Noa1 Wdr18 Elp6 Esrra Tedc1 Cdpf1 Slc16a13 Nisch Pcgf1 2310057M21Rik Upf2
Tmem43 Chchd4 Ndufb10 G3bp2 Cop1 Srd5a1 Nsun2 Lig4 Sec14l1 Trim13 Pcnx3 Map3k11 Fam220a Ccnt2 Ints10 Eif5a Atxn7l2 Usp38 Pcgf3 Acat2 Taok2 Hinfp Mtmr2 Ropn1l Mrpl9
Ccni 2010109A12Rik Poli Zcchc7 Rfc2 Smad4 Abhd10 Wdr35 Rabif Pcmtd1 P4ha1 Ndufa8 Morn5 Nanp Smim11 Cse1l Atp5mc2 Cacybp Ncaph Sys1 Selenot Ndufa13 Sec24c Smap2 Pdcd5
Fignl1 Acp1 Cep85 Dhx34 Rtca Shprh Ncapg2 Dtx2 Cipc Rabep1 Map2k2 Cant1 Vars2 Tent2 Xrcc2 Fxr2 Zfp696 Rbsn Tmem175 Gak Anxa5 1810062G17Rik Zfyve16 Pds5b Cyrib
Stx7 Odc1 Mypop Wdsub1 Arln Mknk1 Hemk2 Wwox Pccb Actn4 Zfp639 Mrs2 Ccdc167 Pacc1 Dcp1a Pelo Terf2ip Kars1 Tbc1d7 Mga Zmym1 Naxe Tmbim6 Pigl Wdr12
Carf Angel2 Setd6 Ppp2ca Ptk2 Cox6c Ncor1 Sesn1 Cep57l1 B3galnt2 Nup62 Il4i1b Atf5 Ttc38 Btf3 Nae1 Ca7 Eps15l1 Cep120 Zfp719 Spry4 Rab33b Odad1 Cdc34 Tdp2
Acot13 Zc3h18 Nob1 Gmnn Atp6v1e1 Akap8 Eif4e Npm1 Zdhhc12 Sirt7 Rpl19 Chmp7 Grb2 Ccdc171 Usp21 Taf1a Mob3a Izumo4 Gtf3c1 Katnip Mcoln1 Zdhhc16 Exosc1 Gnpda2 Tmem106c
Cks2 Tasor2 Zmynd19 Dap Khdrbs1 Mib1 Commd5 Spdye4b Rbak Tcta Rhoa 2310061I04Rik Sinhcaf Uso1 Ankrd26 Akap1 Rab14 Zfp94 Eif2s2 Sdhaf4 Tmem116 Erp29 Prelid3b Fadd Rpsa
Tmem109 Atp6v1f Sdf4 B3galt6 Atad3a Snw1 Kansl1 Aacs Polrmt Gdpd1 Hspa9 Garin5a Emc10 Alas1 Tarbp1 Vcpip1 Nup107 Rbx1 Smarcb1 Tbc1d15 Snrnp70 Pithd1 Napg Rab8a Sypl1
Smim7 Uros Bccip Maged1 Cbx5 Mrpl54 Cox5b Entpd6 Uqcc5 Pus3 Ddx25 Flywch1 Eid2b Nr1d2 Tbca Mthfsd Adi1 Dynlrb2 Tent4a Etfrf1 Dnai7 Fzr1 Ilkap Eif1 Arfgap3
Shmt2 Mthfd1 Cep162 Zfp653 Tbcb Polr2i Park7 Golga1 Mapkapk5 Birc6 Slc38a12 Nat9 Prim1 Arf1 Ppm1d Pstk Cdt1 Kdm5c Tecr BC024063 Reep4 Scap Tsacc Cct3 Mbd4
Ift122 Gatd3a Snx4 Kash5 Pan3 Zbtb17 Med4 Zc3h14 Pkd2l2 Cfdp1 Mvb12a Pkmyt1 Tmem170 Adck5 Dffb Cep104 Commd6 Vat1 Tbc1d24 Fkbp1a Wasl Mmaa Gatd1 Tm9sf2 Spg11
Ddx56 Pofut2 Ccar1 Lrch3 Setd4 Pih1d1 Aldh16a1 Kbtbd2 Vkorc1l1 Ino80c Kctd13 Tbc1d5 Snap47 Jmjd4 Rnf111 Msh3 Dhfr Ubxn7 Brk1 Pgrmc2 Atp5po Lamtor3 Snrnp35 Hyls1 Isca1
Gtf2f2 Eed Aip Ppp6r1 Rpusd3 Rae1 Dad1 Abhd4 Zfp781b Gm3055 Rabl6 Mlh3 Ska3 Mrpl57 Eef1akmt1 Mrpl17 Tpm1 Banp Dus1l Krcc1 Tuba1b Dcp2 Selenoi Nbeal1 Abhd13
Jtb Snap23 Mtfr2 Riok1 Cage1 Dtd2 Mettl8 Dcaf17 Ndufs5 Znfx1 Exosc5 Bckdha Hnrnpa1 Slc33a1 Lyst Akap13 Sf3a2 Plekhj1 Mrtfb Ubac2 Zfp281 Csnk1a1 Pgls Spdl1 Trmt11
Irgq Eif3h E2f6 Dnaaf10 Pno1 Fam227b Dtwd1 Ell Strn3 Sgf29 Mok Tmem127 Ciao1 Msl1 P4hb Cct5 Atpsckmt Kdsr Bag6 Mtln Clk1 Zfp346 Vps13a Zfp784 Rpl5
Ube4a Pard6b Rnf8 Pdcl3 Zhx3 Kbtbd3 Aasdhppt Ralbp1 Ptcd1 Cpsf4 Pgam1 Dctn1 Mrpl10 Lrrc46 Pafah1b1 Six5 Ipmk Wdfy2 Psma5 Pdrg1 Kif18b Med11 Bcl2l12 Pnrc1 Cmc1
Pgap1 Mfsd8 Gon4l Septin2 Hdlbp Cdk2ap2 Cpsf1 Aopep Ndufs8 Btrc Nfu1 Ccdc12 Dnajc8 Atp5if1 Mbd1 Tmem201 Prkdc Mcm4 4930453N24Rik Ints7 Dtl Thumpd3 Znhit1 Plod3 Oard1
Nfya Apc Gpr19 Msl2 Rida Pop1 Ntpcr Srp14 Pls1 Pcif1 Morc3 Emsy Rps5 H2-DMa Brd2 Pnisr Mageb3 Ctdspl2 Oser1 Cmtr2 Samhd1 Cep250 Txndc11 Zbed4 Gtf2f1
6430548M08Rik Ptcd3 Polr1a Oxa1l Tmem19 Kifc5b Birc2 Fuca2 Itgb1bp1 Cpsf3 Actr8 Heatr3 Pard6a Acd Ciao3 Abcb10 Cdc50a Pi4k2a Ddx59 Abca3 Abca17 Szrd1 Bfar Ercc2 Ubn2
Cdk10 Camsap2 Sarm1 Slc39a10 Atp6v1g1 Fancl Nudt2 Kif24 Sltm Top1 Rtn3 Pbx4 Ndufb6 Cactin Sertad3 Tmem219 Cdc5l Bpnt1 Zfp672 Rpl7l1 Slc35a4 Apbb3 Pitpnb Acad12 Tmem65
Npat Atm Git2 Mllt3 Rnf149 Sepsecs Hsdl2 Cbfb Uvssa Telo2 Cops8 Wdr89 Gigyf2 Dnmt1 Dyrk3 B9d2 Ttll5 Erg28 Chmp3 Trappc5 D2hgdh Hmgxb3 Dync2i2 Psmc4 Vdac3
Mon2 Unk Fbxw11 Mknk2 Slc3a2 Anapc15 Fbxw5 C8g Srp54c Srp54b Ppp1r10 Mrps18b Hspa12a Exosc8 Eno4 Alg5 Mrpl44 Rbm12b2 Cplane2 Scoc Tbc1d20 Usp10 Cog2 Timm21 Fbxo15
Tmem209 Ssmem1 Afg2b Kin Atp5f1c Sfxn2 Arl3 Tti1 Rprd1b Rab23 Vps11 Abcc10 Cep78 Eif3a Cc2d1b Zfp182 Itfg2 Tssk6 Lpcat1 Yju2b Brd10 Ndufa5 Asb15 Caml Hint1
4921524J17Rik 9430038I01Rik Rab10 Cdv3 Mybbp1a Timm8b Sdhd Ubb Mettl21a Knl1 Retreg2 Cnppd1 Srsf2 Mfsd11 Eri1 Hmgn1 Fip1l1 Dnal1 Trappc2b Ssu72 Srp54a Chmp2a Ube2v1 Stx1a Gmeb2
Lsm1 Bag4 Ostc Erlin1 Tollip Ing2 Ddx39a Rpl10 Pwp1 Dohh Mpdu1 Ldha Atl3 Tstd2 Ncbp1 Ralgapa2 Prrc2a Hibadh Nucleolin Rpl14 Spring1 Rnft2 Nprl2 Cyb561d2 Ptpn23
Pspc1 Abhd18 Vps26b Ncapd3 U2af1 Wwp1 Gnb1l Ppa1 Rap2a Oga Snrpd2 Qpctl Rnf38 Zfp251 Gnb1 Stx8 Cfap52 Klhl7 Mrpl30 Mitd1 Tram1 Zfp248 Atg10 Max Rprd2
Smad5 Ezh1 Med7 Lsm12 Pot1b Abcc5 Msh2 Ndufb4 Polr2f 1700088E04Rik Slc30a5 Rps16 Suco Mtg1 Ndufaf4 Ube2j2 Rfxap Tfdp1 Rhpn1 Dock9 Mcat Wdr19 Snrk Senp8 Myo9a
Susd6 Ttll12 Naa25 Wars2 Pabir1 Wdtc1 Snx12 Ccdc181 Wrn Purg Btbd8 C1d Ttc3 Pigp Mynn Arhgdia Pigf Cript Chmp2b Nomo1 Kpna1 BC005537 Utp18 Mbtd1 Cfap410
